GO term: inward rectifying potassium channel
Species: Bos taurus
Database: Gene Ontology annotations
Description: A protein complex that comprises four pore-forming (Kir6.x) and four regulatory sulphonylurea receptor (SURx) subunits and forms a transmembrane channel through which ions may pass. The opening and closing of the channel is regulated by ATP: binding of ATP to the Kir6.x subunit inhibits channel activity, whereas binding of Mg2+-complexed ATP or ADP to the SURx subunit stimulates channel activity.
Identifier: GO:0008282
Synonyms: ATP-sensitive potassium channel complex; inward rectifying K+ channel
Parent terms: is a potassium channel complex; is a plasma membrane protein complex
Aspect: cellular component
Evidence codes: IEA electronic annotation

Genes annotated directly (1):
- ABCC8 (ATP binding cassette subfamily C member 8): part of, IEA
